# endoplasmic reticulum membrane fusion

Organism: Aspergillus nidulans FGSC A4
Source: Gene Ontology annotations
Aspect: biological process
Evidence codes: IBA biological aspect of ancestor; IEA electronic annotation

The joining of 2 or more lipid bilayer membranes that surround the endoplasmic reticulum.

Genes annotated directly (1):
- sey1 (dynamin-like GTPase SEY1): involved in, IBA; IEA

Identifier: GO:0016320
Synonyms: ER membrane fusion
Parent terms: is a endoplasmic reticulum organization; is a endoplasmic reticulum membrane organization; is a organelle membrane fusion
